TG(16:0/o-18:0/18:3(9Z,12Z,15Z))
Homo sapiens, Harmonizome dataset HMDB Metabolites of Enzymes

Link: http://www.hmdb.ca/metabolites/HMDB44662
Set type: metabolite
Association: protein-metabolite associations by manual literature curation
Measurement: association by literature curation

Genes (34):
CD36, LIPF, MOGAT1, LIPE, PNPLA3, APOE, CPT1A, MOGAT3, P4HB, SLC27A1, LIPA, CETP, APOA1, APOB, LIPC, DGAT2, PNLIP, PLB1, APOA4, DGAT1, PNLIPRP2, CES1, MTTP, CEL, PNLIPRP1,
CPT2, MOGAT2, LIPG, CPT1B, MGLL, PNPLA4, APOC3, APOA5, LPL
